Organism: Homo sapiens
Source: DisGeNET, all sources
Class: Disease or Syndrome

Score 0.1 to 0.3 (4):
CAT, NOS1, PLN, F11R

Score below 0.1, mostly text-mined (37):
AGT, DBP, ACE, SHBG, SELENBP1, CCHCR1, REN, NLRP3, ACACA, ADM, ADRB2, AGTR1, APOE, C3, PTTG1IP, CHI3L1, CRP, GNB3, GP9, LEP, NUBP1, NOS3, PECAM1, POMC, SELE,
TLR4, CXCR4, LAP, TP63, BMS1, MFN2, NT5C2, TRPM7, ZNF395, COASY, TRPM6, SLC41A1

Disease: Prehypertension
UMLS: C1696708
